PD178272
Homo sapiens, Probes & Drugs

Targets (4):
- FUCA1 (alpha-L-fucosidase 1): biochemical pActivity 4.42
- GAA (alpha glucosidase): biochemical pActivity 5.8
- GLA (galactosidase alpha): biochemical pActivity 5.19
- MGAM (maltase-glucoamylase): biochemical pActivity 5.66
